Rap1 signalling
Homo sapiens, Harmonizome dataset Reactome Pathways 2014

Link: http://www.reactome.org/PathwayBrowser/#/R-HSA-392517
Set type: pathway

Genes (16):
PRKACA, PRKACB, PRKACG, PRKG1, RAF1, RAP1A, RAP1B, RAP1GAP, RAP1GAP2, RAPGEF3, RAPGEF4, RASGRP1, RASGRP2, SIPA1, YWHAB, YWHAZ
